Organism: Homo sapiens
Source: Harmonizome dataset Pathway Commons Protein-Protein Interactions
Set type: interacting protein
Association: protein-protein associations from low-throughput or high-throughput protein-protein interaction data
Measurement: association by data aggregation

Genes (2):
- PPP3CC (protein phosphatase 3 catalytic subunit gamma)
- TP53 (tumor protein p53)

Gene set: ITPKC
inositol-trisphosphate 3-kinase C. This gene encodes a member of the inositol 1,4,5-trisphosphate [Ins(1,4,5)P(3)] 3-kinase family of enzymes that catalyze the phosphorylation of inositol 1,4,5-trisphosphate to 1,3,4,5-tetrakisphosphate. The encoded protein is localized to the nucleus and cytoplasm and has both nuclear import and nuclear export activity. Single nucleotide polymorphisms in this gene are associated with Kawasaki disease.[provided by RefSeq, Sep 2009] (NCBI Entrez Gene Database, 80271)
Link: http://www.ncbi.nlm.nih.gov/gene/80271
